Organism: Homo sapiens
Source: DSigDB
Evidence: PubChem bioassay activity

Targets (7):
- DRD1 (dopamine receptor D1)
- CYP19A1 (cytochrome P450 family 19 subfamily A member 1)
- NR3C1 (nuclear receptor subfamily 3 group C member 1): Potency 10.6822 uM
- UBE2N (ubiquitin conjugating enzyme E2 N)
- TDP1 (tyrosyl-DNA phosphodiesterase 1): Potency 14.9631 uM
- AR (androgen receptor): Ratio Potency (uM) 0.700369 uM; Potency 1.0682 uM; Potency 9.4392 uM; AR Potency (uM) 19.5704 uM
- NFE2L2 (NFE2 like bZIP transcription factor 2): Potency 11.8823 uM; Ratio Potency (uM) 13.8537 uM

Compound: CANRENONE
